MPC1 (Saccharomyces cerevisiae): relations recorded in curated interaction databases

MPC1 interacts with CCR4 (BioGRID) [PMID 29158339]; MPC2 (IntAct/BioGRID) [PMID 22628554, 22628558, 24244496, 25672363]; NAB2 (BioGRID) [PMID 19840948]; SLF1 (BioGRID) [PMID 22271760]; SSA2 (IntAct) [PMID 19536198].
MPC1 is in a complex with MPC2 (IntAct) [PMID 14681455, 22628554, 22628558, 25672363].